Organism: Homo sapiens
Source: ChEA3 tissue library, cervix
Content: genes co-expressed with the factor in samples of this tissue

Co-expressed genes (300):
ZNF540, AP4M1, TRIM61, RP11-383G6.4, MAGEB10, AC005154.7, POLN, ZNF250, TRUB2, AK7, ZNF726, RIMKLA, DBNDD1, CFAP299, SLC17A7, DEDD2, ADCY1, GFRAL, AC098614.2, MRO, AMD1P4, TNFSF14, PTPN7, SRSF12, RPH3A,
HMGB1P1, CELP, HSP90AB7P, RP11-455G16.1, LRRTM4, ZNF439, CLEC1A, ODCP, RP11-820K3.3, LY6G5C, SLC67A2, POU5F1B, HERC2P8, PLPPR3, SRP72P2, UPB1, XXBAC-BCX105G6.12, ZNF274, MYL10, LDHAL6A, HERC2P5, ZNF432, RP11-1016B18.1, GNGT1, IPO5P1,
KCNJ16, TRPV1, AIRIM, ZNF71, C12orf43, DYNC2LI1, TARS3, TTYH1, MTCO3P12, RP11-302B13.1, CLN3, DZANK1, CTC-429P9.4, COG7, CNTNAP2, DHODH, RP11-333E13.4, COL9A1, ANKRD55, PPM1F, POTEE, NEBL, BCAS4, GAL3ST4, ZNF114,
MTCO3P5, HHIP, LRRC37A5P, RNF223, SLC44A4, AC008132.13, GDF5-AS1, KNG1, GTSF1, ZNF829, TLNRD1, KCNK3, NR5A2, IQCN, CENPBD2P, OLA1P2, POMT2, AL360294.1, CLEC3A, ATP1A4, UGT1A1, ZNF487, CRCP, E2F2, C19orf47,
RASL10A, NOS2P3, ILKAP, AC004953.1, CFAP206, ALDH5A1, MTND5P2, GRAMD4P3, MARCHF9, RP4-591B8.2, SEPTIN14, LMX1B, CRIPTO, CYCSP35, CLCN3P1, TBXA2R, TLR7, PADI4, UGT2A1, CNKSR3, C1orf50, TFF1, CPAMD8, GP2, CFAP107,
FSD1, ZNF175, PDE1B, PTGES3L, GFRA1, TBC1D10B, IL20, PMCHL2, SLC30A8, AC092933.4, UBAP1L, DCC, GUSBP5, CATSPER2, SULT2A1, SNX18P12, SYP, PRORY, COL28A1, RP11-849H4.2, RP11-417N10.5, KRT18P51, MYH13, ZNF321P, CH17-125A10.1,
AC004076.7, HNRNPABP1, RP11-153M7.3, NRL, BDKRB1, KRT8P24, DMGDH, CFAP91, TEKT3, EXD3, MTND4P35, ZIC4, FAM197Y2, MYH4, RELN, RP1-140J1.4, SNX18P14, OR7E21P, PPIAP13, KRTAP5-4, RBMXP2, MCHR2, SLC39A5, KBTBD12, RAC1P4,
AC126365.1, HNRNPA1P43, NLRP2, ATP12A, TUBA5P, LGALS14, BHMT, AC068044.1, IL17RE, P2RX2, SPTSSB, AGXT, SUCLG2P4, HSPA1L, CCDC60, NOXO1, RP11-483K5.2, RAB36, MTFMT, RP11-262D11.2, RP11-542C16.2, CTD-2349B8.1, CCDC28A-AS1, PADI2, SMIM22,
KRT8P11, RP11-586D19.1, AL354828.2, RP11-756P10.3, GPC4, HAVCR1, GLYATL2, DFFA, EP400P1, RBM19, RAMP3, ZNRF3, RP11-805F19.4, SPRED3, SLC35E1, RP4-673D20.3, RGS11, AC012065.5, SLC25A34, ZNF875, LRRC43, ZFP2, LRRIQ1, KCNJ5, SLC27A5,
CA5A, KRT8P18, AC145141.1, PANK1, RP11-274B21.12, ZFYVE26, EEF1A1P5, PPM1D, RP11-2I17.1, AC000089.3, NPHP1, CTB-134H23.3, FAM180A, HTN1, CTB-50L17.14, CHST12, INSYN1, SLC36A2, CCDC160, MSRA, DMBX1, PLEKHB1, AC138517.6, LRP2, EXD1,
PERM1, SNX29P2, RP11-553P9.1, AC009477.7, CCDC144NL, NOTO, RP11-597D13.7, PPP5D1P, TMEM183AP1, CCDC24, OR8Q1P, LLNLF-173C4.1, RP11-457M11.6, WFDC11, MBD5, DSCAM, RABEPK, GABRB3, TADA2B, RARRES2P6, GOLGA2P9, SLC35D4, CLN8, ZNF519, ZNF3,
AKAP5, PCP4, CASP2, RP5-1033K19.2, NCOR1P3, ZIM3, RADIL, AC074019.2, LRWD1, FREM2, GPR4, HOXC5, RSPH3, NBR2, BCAS1, TAF8, WDR93, RPS11P6, RP5-1000K24.2, BCAS3, OPA3, LRRC3, ZFP42, PKNOX1, ZDHHC24

Transcription factor: ZNF786 (zinc finger protein 786)
